common variable immunodeficiency 8
Mus musculus, Alliance of Genome Resources disease annotations

A common variable immunodeficiency that has material basis in homozygous mutation in the LRBA gene on chromosome 4q31.

Identifier: DOID:0081151
Synonyms: COMBINED IMMUNODEFICIENCY DUE TO LRBA DEFICIENCY; common variable immunodeficiency-8 (CVID8) with autoimmunity; Common Variable Immunodeficiency 8, with Autoimmunity; CVID8; LRBA DEFICIENCY; LRBA-RELATED CONDITION
Parent terms: is a autosomal recessive disease; is a common variable immunodeficiency
Evidence codes: IEA electronic annotation

Associated genes (1):
- Lrba (LPS-responsive beige-like anchor): implicated via orthology, IEA based on LRBA (Hsa)
